Gene set: FAS1
Species: Saccharomyces cerevisiae
Database: YeastEnrichr library PPI Hubs BioGRID 2018
Set type: interaction partners of the named gene

Genes (65):
AIM4, ARB1, ATG8, BCY1, BFR1, BMH1, BMH2, BRE5, CPA2, CSE4, CUZ1, DHH1, DSN1, ECM29, FAS1, FAS2, GCN5, GTR1, HEK2, HFA1, HOG1, ISW1, MAE1, MID1, MIR1,
OTU1, PAT1, PHO4, PMP1, PUF2, PUF3, RAD51, REV3, RFA1, RLP7, RPL16A, RPN1, RPN10, RPN11, RPP0, RPT5, RVB1, RVB2, SAM1, SAM50, SBP1, SCP160, SEC1, SGF29, SLA2,
SPT8, SSB1, SUP35, TMA108, TMA46, TOM1, TRM3, TSC13, TSL1, TUB3, UBC, UBP3, URN1, VID24, YPK1
